Organism: Homo sapiens
Source: DisGeNET, all sources
Class: Sign or Symptom

Score 0.3 or more (5):
SPAST, EIF2B5, PQBP1, ACTL6B, CNR1

Score 0.1 to 0.3 (488):
ADRA2A, MECP2, SACS, L1CAM, ATXN3, SLC2A1, SOD1, ALS2, ALDH3A2, CTNNB1, SPG7, BSCL2, OPA3, AARS1, KIF1A, CACNA1A, CAPN1, DDX3X, TIMM8A, FXN, GRIK2, HLA-DRB1, KCNA1, MT-ND1, RARS1,
ATXN2, TBP, UCHL1, SLC6A5, SIGMAR1, CIT, RAB18, ATP13A2, SLC17A5, DARS2, VPS13D, POLR3B, FA2H, PGAP1, C19orf12, SIK1, ARX, TSEN54, ACAT1, AGA, AMPD2, ANG, ANK3, ANXA11, ARF1,
ARSA, ASPA, ATM, ATP6V1A, ATP6V1E1, ATP7A, ATRX, BCS1L, CFAP410, CACNA1B, CAMK2A, CCNF, ENTPD1, CLTC, COL4A1, COL4A2, COX10, COX15, CREBBP, CSF1R, CTSD, CYP27A1, DAO, DARS1, DCTN1,
DCX, DDB2, DHCR24, DHPS, DLD, DNM1, DYNC1I2, DNMT1, ECHS1, EEF1A2, EIF2B1, ELN, EML1, EPHA4, EPRS1, ERBB4, ERCC2, ERCC3, ERCC4, ERCC5, ERCC6, EZH2, FGF12, FGFR1, FOXG1,
FTL, FUS, GABRB2, GABRG2, GBA1, GBE1, GCDH, GFAP, GJA1, GLE1, GLRA1, GLRB, GNAO1, GRIA3, GRIN1, GRIN2B, GRIN2D, GTF2E2, GTF2I, HTT, HLA-DQB1, HMGCL, HNMT, HNRNPA1, HPRT1,
NDST1, IREB2, KCNA2, KCNB1, KIF11, KRAS, LIMK1, LMNB1, MAN2B1, MT-ATP6, MT-ND2, MT-ND3, MT-ND4, MT-ND5, MT-ND6, MT-TF, MT-TI, MT-TK, MT-TL1, MT-TP, MT-TV, MT-TW, MYO5A, NAGA, NDUFA6,
NDUFB8, NDUFS2, NDUFS4, NDUFV2, NEFH, NEK1, NEUROD2, NOTCH3, NPC1, NTRK2, OPHN1, PRKN, CHMP1A, PDCD1, PEX1, PEX6, PEX7, PEX10, PEX12, PEX13, PEX14, PFN1, PIGA, PIGC, PMM2,
EXOSC9, PODXL, PON1, PON2, PON3, PPP3CA, PPT1, PRNP, PRPH, HTRA1, PSAP, PTH2R, PEX19, PEX2, PEX5, ALDH18A1, RAB27A, RFC2, CLIP1, SARS1, ATXN1, ATXN7, ATXN8OS, SCN1B, SCN2A,
SCN3A, SCN8A, SDHA, SDHD, ST3GAL3, SLC1A2, SLC2A3, SLC6A8, SMPD1, SNCA, SON, SOX10, SPR, SPTBN2, CDKL5, STXBP1, ABCC8, SURF1, TAF2, TCF20, TPI1, TTR, TYROBP, UBTF, VCP,
EZR, CLIP2, XPA, XPC, YWHAG, RNF113A, EPM2A, TUSC3, KAT6A, NUP214, AP3B2, GAN, TAF15, KDM5C, LAGE3, PLA2G6, PRSS12, PEX3, CNTNAP1, IKBKG, DEGS1, CASK, SLC25A12, EED, GPAA1,
CRADD, PEX11B, SUCLA2, SYNGAP1, SYNJ1, SQSTM1, EIF2B4, EIF2B3, EIF2B2, AP1S2, CACNA1G, BAZ1B, PIGQ, VAPB, RAB11B, AIMP1, COPB2, PEX16, MED23, MED17, ITM2B, PMPCB, TECR, GABBR2, GTF2IRD1,
ZNF592, PUM1, KMT2B, FRMPD4, MATR3, DNAJC6, ZEB2, RUSC2, TELO2, FIG4, ARNT2, SCO2, RAD50, OPTN, GPHN, WARS2, TUBB3, TUBB4A, RNASEH2A, NPC2, MTHFS, ERLIN1, AP4B1, KIF1C, KDM5B,
WDR4, PPARGC1A, AFG3L2, CLP1, B4GAT1, POLR3A, AP4S1, ERLIN2, MAN1B1, CHP1, TREX1, PNKP, PARK7, NTNG1, CNKSR2, TRAK1, RAB3GAP1, RPIA, UNC13A, TNIK, MAPK8IP3, PMPCA, MLC1, PLCB1, DENND5A,
RPGRIP1L, WASHC4, SZT2, TARDBP, MACF1, SUZ12, SLC39A14, KAT6B, ATP6V0A2, PIGN, AMACR, NUP62, FRRS1L, RAB3GAP2, FBXO7, TXN2, RTTN, NDUFAF3, SAMHD1, PARS2, NECAP1, CHMP2B, SETBP1, CNTNAP2, AUTS2,
ABHD12, TBL2, CYFIP2, TPK1, HTRA2, PCLO, DCPS, TBK1, PYCR2, UBQLN2, PNPLA8, SLC45A1, TPRKB, EXOSC3, TRAPPC12, RLIM, CRBN, PIGP, RSRC1, SPG21, HIKESHI, UFC1, UFM1, WWOX, INPP5K,
ADAM22, TREM2, RETREG1, GTPBP2, TRIT1, VPS13C, GDAP2, CC2D1A, NSUN2, LINS1, ATAD3A, ACER3, POMGNT1, OSGEP, PEX26, VPS11, GLT8D1, ZC4H2, KLHL7, FMN2, MCCC1, MFF, FERRY3, SNX14, SCYL1,
AARS2, CC2D2A, TRMT5, KCNT1, GUF1, ZNF335, MCCC2, IRF2BPL, NSD1, SIL1, ARV1, BCL11B, PINK1, MRPS34, NDUFAF5, MBOAT7, TMEM231, ROGDI, NARS2, SLC25A22, FBXO31, TCTN2, UBA5, ZC3H14, DHDDS,
STN1, PANK2, EDC3, CTC1, SPG11, NUBPL, LMAN2L, CLPB, TRIM8, ISCA1, MED25, TRAPPC9, JAM3, RNASEH2C, FAR1, GFM2, NKX6-2, GPT2, ATAD1, PPP1R15B, WDR73, SERAC1, REPS1, GFM1, TMEM67,
RFT1, TIMM50, MARS2, TP53RK, NACC1, TOE1, NUS1, LRRK2, ISCA2, MTFMT, METTL23, TBC1D20, NADK2, MPLKIP, BEAN1, B3GALNT2, CKAP2L, C11orf65, TMTC3, AFG2A, C9orf72, HEPACAM, SLC13A5, UNC80, SUMF1,
NEXMIF, HCN1, KIF7, NHLRC1, BOLA3, CHCHD10, GTF2H5, SDHAF1, ATXN8, SNORD118, RNU4ATAC, OCLN, NPHP3-ACAD11

Score below 0.1, mostly text-mined (87):
OPN1MW, SLC12A5, OPN1MW2, OPN1MW3, WAS, ATL1, PLP1, GBA2, IGFALS, GJC2, GRIA1, LEP, MTR, NARS1, PSEN1, ROM1, DDHD2, PHGDH, REEP1, SPNS1, ACP5, AHSG, ALB, AR, ARG1,
BDNF, RCC1, CRP, FGF14, GAST, GALNS, GARS1, GRIA2, GRIK3, GRM2, GRM7, HLA-C, IGF1, IL10, KCNA5, KCNA6, KCNC3, KIF5A, LY6E, MAS1, NEFL, PNP, OPRM1, PAEP, PKM,
POLG, POMC, PTHLH, RAC2, SGCG, SLC1A4, SLC12A2, SLC16A2, HSP90B2P, TTN, SLC35A2, TP63, RNASET2, PPT2, MED20, TBX4, ABCB6, ATP6AP2, WDR45, EXOSC8, PRDX5, PART1, PSAT1, FOXP3, IFT122,
PDXP, GATAD2B, SPG16, PAGR1, TBL1XR1, DDHD1, SFXN1, CANDF1, NIPA1, NAXE, IS1, SIK1B

Disease: Muscle Spasticity
UMLS: C0026838
